Compound: WAY-607053
Species: Homo sapiens
Database: Probes & Drugs

Targets (9):
- ALDH1A1 (aldehyde dehydrogenase 1 family member A1): biochemical pActivity 5.1
- ALOX12 (arachidonate 12-lipoxygenase, 12S type): biochemical pActivity 4.5
- FFP: biochemical pActivity 4.8
- KMT2A (lysine methyltransferase 2A): biochemical pActivity 4.6
- LMNA (lamin A/C): biochemical pActivity 5.0
- MEN1 (menin 1): biochemical pActivity 4.6
- POLB (DNA polymerase beta): biochemical pActivity 4.0
- TGR: biochemical pActivity 4.6
- THRB (thyroid hormone receptor beta): biochemical pActivity 6.95
